ripoptosome assembly (GO:0097343)
Mus musculus, miEAA, GO Annotations indirect mature

microRNAs (2):
mmu-miR-124-3p mmu-miR-155-5p
